# H3K27me3 Neurosphere Cultured Cells Cortex Derived

Organism: Homo sapiens
Source: Enrichr library Epigenomics Roadmap HM ChIP-seq
Set type: genes marked by a histone modification in a cell type, from ChIP-seq
Resource: http://www.roadmapepigenomics.org/

Genes (651):
ANK3, CD3G, PCDHB13, MAK, CHRDL2, PPEF2, CADPS2, GALNT14, HCRTR2, ZFYVE28, DOCK8, MPZ, TNFSF15, CRH, SNTB1, SCNN1G, ZNF385B, SULT1A1, UGT1A4, OR1N2, SLC26A9, TRIM77, PTPRD, AFF2, DOC2B,
RNF222, KLF2, SLC7A13, COL7A1, USP44, PPBP, PRSS57, MMP28, ADAM30, CDCP1, KLRC4-KLRK1, GMNC, PPM1J, CYP8B1, SLC2A14, LRRC2, SAG, GNA14, STXBP2, GRM6, IL15RA, PCDHA2, PKHD1L1, CCL18, AHNAK,
INHBA, APBB1IP, CHST1, KRTAP10-8, MMP19, CHST15, CYP4X1, NANOGP1, ATOH1, RAB17, SLC2A4, ABHD12B, LILRA6, UPB1, KRTAP10-9, NPTXR, TTLL10, PRR16, MIR196B, UGT1A8, EMILIN3, SHH, UGT1A10, F2RL1, GRHL3,
DHRS3, KRTAP10-5, LILRA2, KRTAP1-5, HCAR3, PENK, RBP7, TBXA2R, SP7, OR10H4, PCGF2, FREM3, GPR50, LRRN4, KRTAP9-4, HCAR2, MBP, SYT10, ESRP1, TRPM3, SH3GL3, IZUMO1, KDR, GAS2, PCDHA10,
TTC39A, TRIM49D2, LLGL2, ILDR1, MIR137, ECEL1, EFHC2, CBLN2, DKK2, NELL1, TRIM49C, TMEM47, SLC12A8, PLXND1, GNAS-AS1, JAG2, FBXO39, OPRM1, PRG2, LRRC3C, SDR16C5, KLF5, ESYT3, SPINK2, ADAM8,
IFNA17, SPO11, PCDH20, ARID3C, MOGAT1, NPBWR1, PTGS2, LILRA4, GAB3, MYOT, PDLIM3, GPR15, CD22, GRM7, CCDC60, KCNJ3, DLGAP4, FBXO25, LHFPL4, KRTAP10-3, SAA4, SRPX, UGT1A5, CD2AP, MIR374B,
ITGA3, IFNA21, CD8B2, STK32B, CPNE8, DACH1, ITPR3, TTC22, DEFB135, TMEM26, ATOH8, IFITM3, AQP8, GALNT9, PTPN22, ACP5, CDH15, CCL3L1, KLRK1, MGP, HES2, COL6A5, TMEM235, SRPRB, BNC2,
CELA3A, TRIM51, IL1RAPL1, CYB5R2, EPS8L1, TRIM71, SEC14L3, CCDC85A, CMTM2, PLXNA4, FGR, HSP90AA1, SCT, LILRB1, CTNNA2, NIPAL4, LILRB5, OR2B6, NDNF, IGSF9, DRD4, GABRA4, GREM2, GSTA5, CACNB4,
UNC5D, CDH13, PTH, TACC1, RASSF1, BEST2, IL2RG, TRIM64B, FRMPD4, MEOX2, FLRT1, TEAD4, KLK7, MOCOS, GSTA2, SPNS2, ARVCF, ITGA8, KCNMA1, RD3, SLC25A47, MIR223, RBM11, CDKL5, EDNRA,
CCL3, SLFN5, PODN, KRTAP10-6, KRTAP10-4, PTPRN2, RASL10A, CSF2RB, CAMK2B, FAM78B, IFNE, PROCR, SLC23A2, SCUBE1, ELMO1, KRTAP10-2, GPR157, CELA3B, IFNA13, WNT7B, RHOBTB1, CCL5, PODXL2, MICOS10-NBL1, LRFN5,
NPHS2, TRIM49, HTR1B, TRPA1, PTGIS, IFNA8, LILRA3, MAL2, SALL4, LAMB1, IFNA6, ESRRB, KRTAP10-11, VEGFC, NODAL, KRT73, CLCF1, SAMD12, GDF10, CGNL1, RBFOX1, KRTAP1-3, CD8B, TRIM51G, SCIN,
CDH12, PHYHIP, TRIM58, MTNR1B, RALYL, LRRC14B, GALNT3, WEE2, ART4, DYSF, GAL, GSTA1, NPY, TBC1D1, CDK15, HSP90AA4P, PNMT, DIAPH2, BSND, CA7, KL, PLA2G2A, MARVELD1, HAPLN1, KRTAP1-1,
CNDP1, STRBP, HDAC8, EFCAB5, CLMP, MIP, NKX6-1, CACNA1G, B3GNT7, KLHL35, NTNG2, PTH2R, FILIP1, IFNA10, SLC16A12, KCNK3, IL1RN, SMPDL3B, UGT1A7, TRIM43B, IFNA14, HIC1, PCSK2, CHRNA2, MBNL3,
TSPAN13, SLC25A21, GADL1, EDN1, CDH11, IFNA16, CHST13, TAF4B, KRTAP9-9, IQCJ, PCDHB8, EFNB1, AQP3, DEGS2, DUOXA2, CLDN18, APLNR, IRF5, ATP2C2, NKX1-2, MGAT5B, RNF223, OPRK1, RET, KRTAP10-10,
KLRC1, TLR5, NPFFR1, NPAS4, RIIAD1, FER1L4, NMBR, CAV2, NEUROD6, TFF3, CNGB1, PLEK2, LYPD5, CLDN1, CCL3L3, DSCAML1, XKRX, KRTAP10-12, BTC, NR4A1, SYTL3, GJA10, KCNV1, ADAMTS16, COX6B2,
LRP1, PRELP, FCGBP, IFITM1, HAP1, SHROOM1, OXGR1, IFNA1, KRTAP9-6, CHRNB2, DACH2, YPEL4, ICAM4, NAALAD2, MIR193A, RAB19, F11R, CNTN4, NIPAL1, CRYBB2, VWC2, ADAM7, MAB21L1, TMC6, BCL11B,
SPINT2, F13A1, HAPLN4, DENND2C, TRIM64C, CYGB, GHRHR, TRIM64, ST6GALNAC1, HPGD, PCDHGA5, STXBP5L, NBL1, SULT1A4, C1QL1, SULT1A2, NPY2R, PROKR1, SAA2, NSFL1C, RHCE, CCDC8, ADRA1B, UGT1A9, TPBG,
MFAP5, RAP1GAP, CNTNAP4, DYNC1I1, EMB, GPR82, HMGCS2, PLXDC2, FZD2, MB21D2, MIR503, SLC34A2, OR5AN1, GLB1L3, FOXI2, TPH2, GIMAP5, SPHK1, SIRPD, SLC6A3, ARHGDIG, IFNA2, PCLO, BEGAIN, CDK18,
SEMA4A, NTSR2, TPM1, PRR5, TRIM43, PAPOLB, RHD, ADM2, ATCAY, ADAMTS14, CHRNE, SULT1A3, SOWAHD, RASGRP1, KCNK5, CDHR4, FGFR3, SAA1, MT2A, SLC39A8, TRADD, LILRA1, GOT1L1, TUBA8, CEACAM20,
CD53, ZFR2, NANOGP8, MYB, TCAM1P, KRTAP1-4, KLHL14, PRDM12, TBX5, IL4R, TNFRSF13C, TRIM49D1, CERS3, DHDH, ARHGAP44, MAST3, BCL2L10, LIPK, ESRP2, RCAN2, TUBB4A, LRRC61, CGREF1, OR10H3, TACR3,
EPOR, INPP4B, HMX1, GLT1D1, WDR20, ADRA2A, ANO9, MARCO, KLRC4, C1QTNF1, PDE6H, EPAS1, OCLN, CHRNA4, CEACAM4, BATF3, CDH18, IFNA7, ZSCAN18, MMP15, KHDRBS2, IFNA4, MFAP2, COCH, SRD5A2,
GFPT2, HAPLN3, BRSK2, TRIM49B, NRL, NKAIN2, COX4I2, NPVF, GPRC5A, OR10S1, SHISA8, DOCK10, WNT2, CABP2, POU3F1, MAB21L2, LMOD1, INSM1, DMRTA2, TMC5, KCNIP4, OTP, DUOX2, MIR421, SPNS3,
CTSH, COL8A1, C1QTNF2, NPW, RAB3IP, CASR, CRIP1, STK17B, GPR26, LYPD6B, KRTAP10-1, PANX3, GDNF, KRTAP9-3, TBL1Y, SHCBP1L, RDH16, EPN3, PNLIPRP2, IQCJ-SCHIP1, UGT1A3, OR2K2, TAT, SACK1G, KCNK1,
NKX2-6, LIF, NAP1L3, FBLIM1, CNGA2, HHIP, HRC, GRB7, ARHGAP6, MIR9-1, SSTR2, GPC5, TUBA1A, SKOR1, MIR124-3, CCDC70, CLDN11, KLF8, CXCL1, MT1X, FSTL3, SLC5A7, SUSD1, LILRB2, SH2D1B,
MAP7, SLC2A3, FSCN2, SP5, CD177, CLDN4, SACK1B, KRTAP9-8, ADAMTSL3, IRF4, CXCL2, PIGZ, SEMA7A, DRD5, MIR424, CEACAM3, GALR1, CFTR, MAP3K5, CHN2, PLA2G7, CXCL3, TBL1X, SOX13, CARD14,
HS3ST2, APLN, KRTAP9-7, KCNC4, CDH7, CNTNAP2, PTPRO, TACR1, NTF4, BIK, GDPD5, GHSR, KRTAP9-2, KLHL1, IFNA5, DSC2, ABCG1, RGS4, FBXL8, TNFSF4, QRFPR, GSTA3, NANOG, THBS4, SLC16A3,
KLK13
